Organism: Homo sapiens
Source: Harmonizome dataset GeneRIF Biological Term Annotations
Set type: biological term
Association: gene-biological term associations from literature-supported statements describing functions of genes
Measurement: association by literature curation

Genes (87):
- ADORA2B (adenosine A2b receptor)
- AIFM1 (apoptosis inducing factor mitochondria associated 1)
- ALPI (alkaline phosphatase, intestinal)
- ARHGAP32 (Rho GTPase activating protein 32)
- ARL8A (ARF like GTPase 8A)
- B4GALT1 (beta-1,4-galactosyltransferase 1)
- BCL2 (BCL2 apoptosis regulator)
- BLNK (B cell linker)
- BST2 (bone marrow stromal cell antigen 2)
- CAMP (cathelicidin antimicrobial peptide)
- CAPG (capping actin protein, gelsolin like)
- CCL19 (C-C motif chemokine ligand 19)
- CCR7 (C-C motif chemokine receptor 7)
- CD69 (CD69 molecule)
- CDH1 (cadherin 1)
- CGB3 (chorionic gonadotropin subunit beta 3)
- CHRM2 (cholinergic receptor muscarinic 2)
- CSF2 (colony stimulating factor 2)
- CXCL8 (C-X-C motif chemokine ligand 8)
- EFNB2 (ephrin B2)
- F2 (coagulation factor II, thrombin)
- F5 (coagulation factor V)
- FCGRT (Fc gamma receptor and transporter)
- GALT (galactose-1-phosphate uridylyltransferase)
- GLI1 (GLI family zinc finger 1)
- GSTM1 (glutathione S-transferase mu 1)
- HDAC1 (histone deacetylase 1)
- HSPA4 (heat shock protein family A (Hsp70) member 4)
- HSPD1 (heat shock protein family D (Hsp60) member 1)
- HTR2C (5-hydroxytryptamine receptor 2C)
- ICAM1 (intercellular adhesion molecule 1)
- IL17A (interleukin 17A)
- IL1B (interleukin 1 beta)
- IL22 (interleukin 22)
- IL33 (interleukin 33)
- IL33R (interleukin 33 receptor)
- JAK2 (Janus kinase 2)
- KCNB1 (potassium voltage-gated channel subfamily B member 1)
- KHDRBS1 (KH RNA binding domain containing, signal transduction associated 1)
- LMAN2 (lectin, mannose binding 2)
- LRRK2 (leucine rich repeat kinase 2)
- MAPRE1 (microtubule associated protein RP/EB family member 1)
- MAPRE2 (microtubule associated protein RP/EB family member 2)
- MAPRE3 (microtubule associated protein RP/EB family member 3)
- MGAT2 (alpha-1,6-mannosyl-glycoprotein 2-beta-N-acetylglucosaminyltransferase)
- MUC1 (mucin 1, cell surface associated)
- MUC5AC (mucin 5AC, oligomeric mucus/gel-forming)
- NCAM1 (neural cell adhesion molecule 1)
- NFKB1 (nuclear factor kappa B subunit 1)
- NHERF1 (NHERF family PDZ scaffold protein 1)
- NOD2 (nucleotide binding oligomerization domain containing 2)
- NOS2 (nitric oxide synthase 2)
- NR0B1 (nuclear receptor subfamily 0 group B member 1)
- NRAS (NRAS proto-oncogene, GTPase)
- ORAI1 (ORAI calcium release-activated calcium modulator 1)
- PDPK1 (3-phosphoinositide dependent protein kinase 1)
- PLAUR (plasminogen activator, urokinase receptor)
- PML (PML nuclear body scaffold)
- PRKCSH (PRKCSH beta subunit of glucosidase II)
- PRKCZ (protein kinase C zeta)
- PRKD1 (protein kinase D1)
- PRKD2 (protein kinase D2)
- RAB27A (RAB27A, member RAS oncogene family)
- REG3A (regenerating family member 3 alpha)
- SH3KBP1 (SH3 domain containing kinase binding protein 1)
- SLC6A4 (solute carrier family 6 member 4)
- SOCS3 (suppressor of cytokine signaling 3)
- SRR (serine racemase)
- ST6GALNAC1 (ST6 N-acetylgalactosaminide alpha-2,6-sialyltransferase 1)
- STAT1 (signal transducer and activator of transcription 1)
- STAU1 (staufen double-stranded RNA binding protein 1)
- STUB1 (STIP1 homology and U-box containing protein 1)
- STXBP3 (syntaxin binding protein 3)
- SUMO1 (small ubiquitin like modifier 1)
- SUMO3 (small ubiquitin like modifier 3)
- TGFB1 (transforming growth factor beta 1)
- TLR2 (toll like receptor 2)
- TLR4 (toll like receptor 4)
- TLR5 (toll like receptor 5)
- TLR9 (toll like receptor 9)
- TNF (tumor necrosis factor)
- TP53 (tumor protein p53)
- U2AF1 (U2 small nuclear RNA auxiliary factor 1)
- U2AF2 (U2 small nuclear RNA auxiliary factor 2)
- UGT1A1 (UDP glucuronosyltransferase family 1 member A1)
- USP2 (ubiquitin specific peptidase 2)
- XRCC1 (X-ray repair cross complementing 1)

Set: live
